Organism: Homo sapiens
Source: MSigDB 2026.2.Hs, GO biological process

Members (254):
IGFBP6, VCP, FZD6, OTUD5, FRAT1, WNK3, DKK1, CDON, AMER2, SBNO1, NFKB1, PIN1, MIR145, BICC1, MIR29C, VPS35, CYLD, WDR20, RSPO4, SMURF2, TMEM196, LGR4, TLE7, LYPD6, BTRC,
MDK, MIR346, TLE6, HDAC1, PTK7, LZTS2, STK3, UBAC2, SCYL2, NRARP, TMEM170B, ATP6AP2, MCC, CCNY, FGFR2, CTNNBIP1, FUZ, XIAP, ZNF703, FAM53B, TRPM4, GSKIP, SEMA5A, WNT3A, FRZB,
EGR1, MIR1-1, RNF146, TMEM88, USP8, SPIN4, CDK14, WNK2, MIR212, PLEKHA4, GNAQ, TPBG, CSNK1A1L, SCEL, MESP1, TBX18, CAPRIN2, FERMT1, GREM1, TLE5, LATS1, RNF14, TLE1, CHD8, NPPA,
FRMD8, DKKL1, CCAR2, NOTUM, MIR199A1, DACT1, HHEX, BIRC8, CSNK1D, RUVBL1, OTULIN, ADNP, SOX9, SMAD4, APOE, MIR498, PTPRU, DAAM2, LRRK2, BMP2, KANK1, RNF220, INVS, LRRK1, STK11,
WNK1, CTNNB1, ZRANB1, CSNK1E, GPC3, USP34, LGR6, SOST, AMER3, SOX10, PRKN, DKK3, DAB2IP, MEST, DDIT3, BMAL1, BAMBI, IGFBP2, TBL1XR1, TMEM64, DAB2, MIR26A1, APC, SFRP2, DKK2,
JADE1, SOX13, LATS2, MIR29B1, TMEM198, PPP2CA, MIR183, HECW1, TLE4, NRBP1, CSNK1A1, PPP1CA, TMEM9, GPC5, APP, TNKS, SFRP4, MIR665, JRK, SDHAF2, USP47, RSPO1, CTNND2, NKD1, TLE2,
PPM1N, WDR48, UBR5, CCDC88C, CCNYL1B, CCNYL2, MLLT3, NPHP4, LMBR1L, TNKS2, RPS12, KCTD1, TMEM131L, FRMD8P1, PRDM15, CDH3, DACT3, DKK4, GLI3, TMEM278, MAD2L2, COL1A1, PPP2R3A, RBX1, JUP,
SFRP1, GSK3A, PRICKLE1, TCF7L2, RUVBL2, CCNYL1, FZD7, SHISA6, SOX4, AMER1, EGFR, EGF, TLE3, ADGRA2, GSK3B, CSNK1G2, WLS, WWTR1, SMAD3, ZNRF3, PSEN1, ZEB2, NHERF1, SIAH2, NRBP2,
AXIN2, NKD2, FZD9, USP46, MIR1260B, PTPRO, RSPO2, APC2, RSPO3, IGFBP4, PFDN5, SOX17, MIR501, RBMS3, SNAI2, SOX2, WNT11, ZBED3, NOG, CAV1, AMFR, MIR203A, DAPK3, POU5F1, NEK4,
PPM1A, IGFBP1, SFRP5, GID8, LRP4, RECK, CSNK1G3, PPM1B, NPHP3, WNT5A, CSNK1G1, LIMD1, NKX2-5, AXIN1, LINC00941, TGFB1, KREMEN1, DDX3X, STK4, GLI1, LGR5, DRAXIN, UBE2B, TPBGL, TBL1X,
FOLR1, ILK, EMD, MIR19B1

Gene set: GOBP_REGULATION_OF_CANONICAL_WNT_SIGNALING_PATHWAY
regulation of canonical Wnt signaling pathway
Exact source: GO:0060828
